Organism: Homo sapiens
Source: Harmonizome dataset GWASdb SNP-Phenotype Associations
Set type: phenotype
Association: gene-phenotype associations by manual GWAS curation
Measurement: genetic association by data aggregation from genome-wide association and other genetic association studies

Genes (63):
ACKR1, GGT1, LUC7L, SLC22A12, NRXN2, CCND3, TMPRSS6, SLC2A9, G6PD, SH2B3, HFE, LIPC, RCL1, PSMD3, ABCG2, ALPL, PNPLA3, GP1BA, MARCHF8, GCKR, GPLD1, THPO, PRKAG2, SLC14A2, TNFRSF13B,
THRB, TIMM23, ALDH2, DOCK7, HBA1, DENND4A, TMEM79, BRAP, SAMM50, UBE2L3, WDR72, CDK6, RPS11, XPO7, TERT, LRP2, PRKCE, TYMP, ABO, CCDC162P, TFR2, CETP, BAZ1B, MMP26, ITGA4,
GALP, NCAPH2, EPO, MMP25, FAM234A, ABCA1, APOC1, TPM4, ZAN, MYB, SLC17A3, TFRC, SPTA1

Gene set: increased blood urea nitrogen (bun)
An increased amount of nitrogen in the form of urea in the blood. (Human Phenotype Ontology, HP_0003138)
Link: http://jjwanglab.org/gwasdb/gwasdb2/gwasdb2/go_trait/HP:0003138
